# rec-8 (Meiotic recombination protein rec-8)

Organism: Caenorhabditis elegans
Source: GTRD 18.06
Method: at least one ChIP-seq meta-cluster of the factor in the promoter, -1000 to +100 bp from the transcription start site

Bound genes (121):
- 21ur-13979 (ncRNA)
- aat-3 (Large neutral amino acids transporter small subunit 1)
- ahsa-1 (Activator of Hsp90 ATPase AHSA1-like N-terminal domain-containing protein)
- akap-17A (RRM domain-containing protein)
- ari-1.4 (Ariadne domain-containing protein;RBR-type E3 ubiquitin transferase)
- C01G10.7 (Citramalyl-CoA lyase, mitochondrial)
- C04A11.t1 (tRNA-Leu)
- C06A1.9 (ncRNA)
- C07H6.2 (E3 ubiquitin-protein ligase PPP1R11)
- C16B8.8 (ncRNA)
- C16B8.t2 (tRNA-Pro)
- C16B8.t3 (tRNA-Pro)
- C24H11.13 (ncRNA)
- C24H11.2 (Serine/threonine-protein phosphatase)
- C24H11.t1 (tRNA-Thr)
- C27H5.9 (ncRNA)
- C27H6.5 (ncRNA)
- C28G1.2 (Serpin domain-containing protein)
- C28G1.8 (ncRNA)
- C28G1.9 (ncRNA)
- C28G1.t1 (tRNA-Glu)
- C33G3.12 (ncRNA)
- C33G3.t2 (tRNA-Lys)
- C41C4.11 (ncRNA)
- C41C4.9 (uncharacterized protein)
- C53B7.8 (ncRNA)
- C53C7.t1 (tRNA-Ser)
- C53C7.t2 (tRNA-Ser)
- cdc-48.1 (Transitional endoplasmic reticulum ATPase homolog 1)
- ced-5 (Dedicator of cytokinesis protein 1)
- chst-1 (Carbohydrate sulfotransferase chst-1)
- cnk-1 (Connector enhancer of kinase suppressor of ras)
- cyc-2.1 (Cytochrome c 2.1)
- D1046.11 (ncRNA)
- D1046.6 (ncRNA)
- D1046.t1 (tRNA)
- dhs-8 (SDR family NAD(P)-dependent oxidoreductase)
- ears-2 (Nondiscriminating glutamyl-tRNA synthetase EARS2, mitochondrial)
- eel-1 (HECT-type E3 ubiquitin transferase)
- egg-5 (Inactive protein-tyrosine phosphatase egg-5)
- emb-1 (Anaphase-promoting complex subunit emb-1)
- F01D4.5 (PHD-type domain-containing protein)
- F10E9.4 (uncharacterized protein)
- F10E9.5 (uncharacterized protein)
- F10E9.7 (uncharacterized protein)
- F15B9.14 (ncRNA)
- F15B9.t1 (tRNA-Ala)
- F15G9.8 (ncRNA)
- F15G9.t1 (tRNA-Ala)
- F15G9.t2 (tRNA-Ala)
- F25H9.7 (Succinate dehydrogenase assembly factor 3)
- F26G1.1 (VPS35 endosomal protein sorting factor-like)
- F32E10.10 (ncRNA)
- F36H1.17 (ncRNA)
- F38E11.14 (ncRNA)
- F52H2.14 (ncRNA)
- F52H2.t1 (tRNA-Asp)
- F55A11.10 (ncRNA)
- F55A11.11 (Phosphoglycerate mutase family protein)
- F55A11.13 (ncRNA)
- F56G4.6 (Rod_C domain-containing protein)
- H09I01.2 (ncRNA)
- H09I01.4 (ncRNA)
- K01G5.10 (Haloacid dehalogenase-like hydrolase domain-containing protein 3)
- K06A4.13 (ncRNA)
- K06A4.t1 (tRNA-Ala)
- K07D4.2 (GIY-YIG domain-containing protein)
- K10D2.5 (uncharacterized protein)
- K10H10.11 (ncRNA)
- K11E4.7 (ncRNA)
- K11E4.9 (ncRNA)
- K11E4.t5 (tRNA-Lys)
- K11E4.t6 (tRNA-Lys)
- K11H12.12 (ncRNA)
- K11H12.13 (ncRNA)
- K11H12.8 (Growth hormone-inducible transmembrane protein;Ilv operon leader peptide;uncharacterized protein)
- K12H4.5 (uncharacterized protein)
- lev-9 (Protein lev-9)
- lig-4 (DNA ligase IV)
- M02F4.t1 (tRNA-Gly)
- M02F4.t2 (tRNA-Glu)
- mir-4936 (ncRNA)
- mir-51 (ncRNA)
- mog-4 (putative pre-mRNA-splicing factor ATP-dependent RNA helicase mog-4)
- mom-1 (Protein-serine O-palmitoleoyltransferase porcupine)
- mtcu-2 (Protein MTO1 homolog, mitochondrial)
- nduf-9 (NADH dehydrogenase)
- ppcd-1 (Flavoprotein domain-containing protein)
- prp-19 (Pre-mRNA-processing factor 19)
- R04D3.t2 (tRNA-Val)
- R04D3.t3 (tRNA-Pro)
- R12E2.18 (ncRNA)
- rpl-15 (Large ribosomal subunit protein eL15)
- rpl-18A (Large ribosomal subunit protein eL20)
- rpl-3 (Large ribosomal subunit protein uL3)
- rpl-35 (Large ribosomal subunit protein uL29)
- rpr-1 (ncRNA)
- sec-15 (Exocyst complex component 6)
- spe-48 (UBA domain-containing protein)
- spgt-1 (Defect at low temperature protein 1)
- T02E1.9 (ncRNA)
- T03F7.14 (ncRNA)
- T03F7.8 (ncRNA)
- T07H6.t2 (tRNA-Ala)
- T19B4.8 (ncRNA)
- T19B4.9 (ncRNA)
- T27A8.8 (ncRNA)
- tasp-1 (TASPase homolog)
- twk-5 (Potassium channel domain-containing protein)
- uncp-18 (Syntaxin-binding protein 1)
- W03C9.9 (ncRNA)
- W04C9.4 (uncharacterized protein)
- wbp-4 (U1-type domain-containing protein)
- wrt-3 (Warthog protein 3)
- Y17G9B.5 (Evolutionarily conserved signaling intermediate in Toll pathway, mitochondrial)
- Y23H5B.10 (ncRNA)
- Y23H5B.7 (pseudo)
- Y43F8C.22 (ncRNA)
- Y82E9BR.t1 (tRNA-Gly)
- ZK994.7 (ncRNA)
- ZK994.t2 (tRNA-Lys)
